GO term: skeletal muscle atrophy
Species: Danio rerio
Database: Gene Ontology annotations
Description: A process, occurring in skeletal muscle, that is characterized by a decrease in protein content, fiber diameter, force production and fatigue resistance in response to different conditions such as starvation, aging and disuse.
Identifier: GO:0014732
Parent terms: is a striated muscle atrophy; is a skeletal muscle adaptation
Aspect: biological process
Evidence codes: IMP mutant phenotype

Genes annotated directly (2):
- sgcd (sarcoglycan, delta (dystrophin-associated glycoprotein)): acts upstream of or within, IMP PMID:37628888
- slc39a11 (solute carrier family 39, member 11): acts upstream of or within, IMP PMID:39114488
